Organism: Rattus norvegicus
Source: Gene Ontology annotations
Aspect: biological process
Evidence codes: IEA electronic annotation; ISO sequence orthology; ISS sequence or structural similarity

Genes annotated directly (2):
- Casz1 (castor zinc finger 1): acts upstream of or within, ISO
- Pou4f2 (POU class 4 homeobox 2): involved in, ISS; IEA; ISO

GO term: negative regulation of amacrine cell differentiation
Any process that stops, prevents or reduces the frequency, rate or extent of amacrine cell differentiation.
Identifier: GO:1902870
Synonyms: down regulation of amacrine cell differentiation; down regulation of amacrine neuron differentiation; down-regulation of amacrine cell differentiation; down-regulation of amacrine neuron differentiation; downregulation of amacrine cell differentiation; downregulation of amacrine neuron differentiation
Parent terms: is a negative regulation of neuron differentiation; is a regulation of amacrine cell differentiation
Regulates: negatively regulates amacrine cell differentiation
